# PMC4122406-pone.0104158.s010.pdf-54-MSX1 MSX1

Organism: Homo sapiens
Source: Enrichr library Rummagene transcription factors
Set type: gene sets mined from supplementary tables of open-access papers
Resource: https://rummagene.com/

Genes (37):
- MUC15 (mucin 15, cell surface associated)
- MT1X (metallothionein 1X)
- MT4 (metallothionein 4)
- MYADM (myeloid associated differentiation marker)
- MYO18B (myosin XVIIIB)
- MYO10 (myosin X)
- MYL9 (myosin light chain 9)
- MYL7 (myosin light chain 7)
- MTNR1B (melatonin receptor 1B)
- MTNR1A (melatonin receptor 1A)
- MUC3B (mucin 3B, cell surface associated)
- MYL3 (myosin light chain 3)
- MYH4 (myosin heavy chain 4)
- MUC5B (mucin 5B, oligomeric mucus/gel-forming)
- MSX1 (msh homeobox 1)
- MX2 (MX dynamin like GTPase 2)
- TC2N (tandem C2 domains, nuclear)
- MYH6 (myosin heavy chain 6)
- CDHR5 (cadherin related family member 5)
- MUC17 (mucin 17, cell surface associated)
- MYF6 (myogenic factor 6)
- MYL2 (myosin light chain 2)
- MUC4 (mucin 4, cell surface associated)
- MUC3A (mucin 3A, cell surface associated)
- MYLK (myosin light chain kinase)
- MYL11 (myosin light chain 11)
- MX1 (MX dynamin like GTPase 1)
- MT2A (metallothionein 2A)
- MYLK2 (myosin light chain kinase 2)
- MYL4 (myosin light chain 4)
- MYF5 (myogenic factor 5)
- MYL1 (myosin light chain 1)
- MYH7 (myosin heavy chain 7)
- MTHFD2 (methylenetetrahydrofolate dehydrogenase (NADP+ dependent) 2, methenyltetrahydrofolate cyclohydrolase)
- MT3 (metallothionein 3)
- MUC5AC (mucin 5AC, oligomeric mucus/gel-forming)
- MTMR11 (myotubularin related protein 11)

Study: PMC4122406
